Disease: Small Cell Lymphoma
Species: Homo sapiens
Database: DisGeNET, all sources
UMLS: C0024303
Class: Neoplastic Process

Score below 0.1, mostly text-mined (8):
- BCL2 (BCL2 apoptosis regulator)
- CCND1 (cyclin D1)
- CD40LG (CD40 ligand)
- CD79A (CD79a molecule)
- TP53 (tumor protein p53)
- MIR34B (microRNA 34b)
- LOC102723407 (immunoglobulin heavy variable 4-38-2-like)
- LOC102724971 (putative V-set and immunoglobulin domain-containing-like protein IGHV4OR15-8)
